Curated Gene Ontology annotations of one organism
Evidence codes: ISS sequence or structural similarity

mitochondrial inner membrane (cellular component, GO:0005743)
- MT-CYB (Cytochrome b): located in, ISS

Organism: Thalpomys cerradensis
